Organism: Saccharomyces cerevisiae S288C
Source: Gene Ontology annotations
Aspect: molecular function
Evidence codes: IBA biological aspect of ancestor; IEA electronic annotation

Genes annotated directly (1):
- COQ4 (ubiquinone biosynthesis protein COQ4): enables, IEA; IBA

GO term: 4-hydroxy-3-methoxy-5-polyprenylbenzoate decarboxylase activity
Catalysis of the reaction: a 4-hydroxy-3-methoxy-5-(all-trans-polyprenyl)benzoate + H+ = a 2-methoxy-6-(all-trans-polyprenyl)phenol + CO2.
Identifier: GO:0120539
Parent terms: is a carboxy-lyase activity
